Gene set: Alkaptonuria
Species: Homo sapiens
Database: Harmonizome dataset DISEASES Text-mining Gene-Disease Association Evidence Scores 2025
Description: An amino acid metabolic disorder that involves phenylalanine and tyrosine metabolism with the accumulation of homogentisic acid, a toxic tyrosine byproduct. (Human Disease Ontology, DOID_9270)
Set type: disease
Association: gene-disease associations from automated text-mining of biomedical literature
Measurement: association by text-mining

Genes (61):
HGD, HPD, TAT, FAH, PAH, GSTZ1, ADSL, TYR, LACC1, AHCY, GAMT, TBCK, TCEAL2, ZNF704, MLYCD, QDPR, SAA2, SLC25A5, SAA1, SOST, TNFRSF11B, CHIT1, DDC, HYAL4, MOCOS,
HMGCL, TNFSF11, MOCS2, SLC7A7, MOXD1, IFT80, MOCS1, BCKDHB, COL23A1, NAGA, SLC26A7, TH, DDHD1, ITPKB, UBE2K, MAT1A, HADHA, APOC4, PRODH2, GDF5, COMP, GCDH, SH3BP2, F13B, VKORC1,
ANKH, ANKRD45, ASNS, SLC5A6, UMPS, PDP2, GLDC, PTH, EBP, ETV3L, DCXR
